Phenotype: annulate lamellae
Species: Drosophila melanogaster
Database: FlyBase phenotype annotations (phenotypic class, or the anatomical structure affected)

Genes whose perturbation gives this phenotype (3):
- Lam (Lamin): Lam<P> PMID:9166402
- Cdk1 (Cyclin-dependent kinase 1): Cdk1<A171T> (heat sensitive) PMID:16120647
- png (pan gu): png<172> PMID:16120647
